Organism: Homo sapiens
Source: Probes & Drugs

Targets (7):
- NPY2R (neuropeptide Y receptor Y2): antagonist; biochemical pActivity 6.72; cellular pActivity 6.68
- KMT2A (lysine methyltransferase 2A): biochemical pActivity 4.4
- PTPN11 (protein tyrosine phosphatase non-receptor type 11): biochemical pActivity 4.95
- RORC (RAR related orphan receptor C): biochemical pActivity 4.68
- ALOX12 (arachidonate 12-lipoxygenase, 12S type): biochemical pActivity 4.45
- LMNA (lamin A/C): biochemical pActivity 4.45
- MEN1 (menin 1): biochemical pActivity 4.4

Compound: ML075
